PeBoW complex
Schizosaccharomyces pombe, Gene Ontology annotations

A protein complex that is involved in coordinating ribosome biogenesis with cell cycle progression. In human, it is composed of Pes1, Bop1, and WDR12; in Saccharomyces the proteins are known as Nop7p, Erb1 and Ytm1 respectively.

Identifier: GO:0070545
Parent terms: is a nuclear protein-containing complex; part of nucleolus; part of 90S preribosome
Aspect: cellular component
Evidence codes: IBA biological aspect of ancestor

Genes annotated directly (3):
- erb1 (WD repeat/BOP1NT protein): part of, IBA
- ppp1 (pescadillo-family ribosome biogenesis protein): part of, IBA
- ytm1 (ribosome biogenesis protein Ytm1): part of, IBA
